Organism: Homo sapiens
Source: Enrichr library CellMarker Augmented 2021
Set type: marker genes of a cell type
Resource: http://biocc.hrbmu.edu.cn/CellMarker/

Genes (101):
- ABCA1 (ATP binding cassette subfamily A member 1)
- ABLIM3 (actin binding LIM protein family member 3)
- ACVRL1 (activin A receptor like type 1)
- ADGRL4 (adhesion G protein-coupled receptor L4)
- ANPEP (alanyl aminopeptidase, membrane)
- AOX1 (aldehyde oxidase 1)
- ARHGAP24 (Rho GTPase activating protein 24)
- CAV2 (caveolin 2)
- CCL2 (C-C motif chemokine ligand 2)
- CFH (complement factor H)
- COL4A1 (collagen type IV alpha 1 chain)
- COL4A2 (collagen type IV alpha 2 chain)
- COPZ2 (coat protein complex I subunit zeta 2)
- CRIM1 (cysteine rich transmembrane BMP regulator 1)
- CST3 (cystatin C)
- CTSB (cathepsin B)
- CTSL (cathepsin L)
- CXCL1 (C-X-C motif chemokine ligand 1)
- DAB2 (DAB adaptor protein 2)
- EHD2 (EH domain containing 2)
- EMP1 (epithelial membrane protein 1)
- EPAS1 (endothelial PAS domain protein 1)
- FABP4 (fatty acid binding protein 4)
- FAM114A1 (family with sequence similarity 114 member A1)
- FAM20C (FAM20C golgi associated secretory pathway kinase)
- FAP (fibroblast activation protein alpha)
- FCHO2 (FCH and mu domain containing endocytic adaptor 2)
- FILIP1L (filamin A interacting protein 1 like)
- FKBP9 (FKBP prolyl isomerase 9)
- FN1 (fibronectin 1)
- FNDC3B (fibronectin type III domain containing 3B)
- FOSL2 (FOS like 2, AP-1 transcription factor subunit)
- GNS (glucosamine (N-acetyl)-6-sulfatase)
- GSN (gelsolin)
- HRH1 (histamine receptor H1)
- HTRA1 (HtrA serine peptidase 1)
- HTRA3 (HtrA serine peptidase 3)
- IGFBP7 (insulin like growth factor binding protein 7)
- IL13RA1 (interleukin 13 receptor subunit alpha 1)
- IL1R1 (interleukin 1 receptor type 1)
- INHBA (inhibin subunit beta A)
- ITGA5 (integrin subunit alpha 5)
- ITGB5 (integrin subunit beta 5)
- ITGBL1 (integrin subunit beta like 1)
- ITPRIPL2 (ITPRIP like 2)
- KIF13A (kinesin family member 13A)
- KLF4 (KLF transcription factor 4)
- LAMB2 (laminin subunit beta 2)
- LPAR1 (lysophosphatidic acid receptor 1)
- LTBP2 (latent transforming growth factor beta binding protein 2)
- LTBR (lymphotoxin beta receptor)
- MEDAG (mesenteric estrogen dependent adipogenesis)
- MGLL (monoglyceride lipase)
- MICAL2 (microtubule associated monooxygenase, calponin and LIM domain containing 2)
- MMP14 (matrix metallopeptidase 14)
- MMP19 (matrix metallopeptidase 19)
- MMP2 (matrix metallopeptidase 2)
- MYOF (myoferlin)
- NNMT (nicotinamide N-methyltransferase)
- NRP1 (neuropilin 1)
- NRP2 (neuropilin 2)
- OLFML2B (olfactomedin like 2B)
- PAPSS2 (3'-phosphoadenosine 5'-phosphosulfate synthase 2)
- PDCD1LG2 (programmed cell death 1 ligand 2)
- PDGFC (platelet derived growth factor C)
- PDLIM5 (PDZ and LIM domain 5)
- PID1 (phosphotyrosine interaction domain containing 1)
- PLAU (plasminogen activator, urokinase)
- PLPP3 (phospholipid phosphatase 3)
- PLXNA2 (plexin A2)
- PMP22 (peripheral myelin protein 22)
- PRSS23 (serine protease 23)
- PXDC1 (PX domain containing 1)
- RAB31 (RAB31, member RAS oncogene family)
- RAB7B (RAB7B, member RAS oncogene family)
- RBMS2 (RNA binding motif single stranded interacting protein 2)
- RIN2 (Ras and Rab interactor 2)
- ROBO4 (roundabout guidance receptor 4)
- SASH1 (SAM and SH3 domain containing 1)
- SEMA3C (semaphorin 3C)
- SERPINE1 (serpin family E member 1)
- SGMS2 (sphingomyelin synthase 2)
- SIRPA (signal regulatory protein alpha)
- SMPDL3A (sphingomyelin phosphodiesterase acid like 3A)
- SRPX2 (sushi repeat containing protein X-linked 2)
- SVIL (supervillin)
- TBC1D9 (TBC1 domain family member 9)
- TGFBI (transforming growth factor beta induced)
- TGFBR2 (transforming growth factor beta receptor 2)
- TGM2 (transglutaminase 2)
- THBD (thrombomodulin)
- THBS1 (thrombospondin 1)
- TIMP2 (TIMP metallopeptidase inhibitor 2)
- TIMP3 (TIMP metallopeptidase inhibitor 3)
- TM4SF1 (transmembrane 4 L six family member 1)
- TNFRSF1A (TNF receptor superfamily member 1A)
- TNS1 (tensin 1)
- TNS3 (tensin 3)
- VEGFC (vascular endothelial growth factor C)
- WDFY3 (WD repeat and FYVE domain containing 3)
- WLS (Wnt ligand secretion mediator)

Gene list: Plasmacytoid Dendritic cell:Lung
